Compounds and their targets, Probes & Drugs
Organism: Homo sapiens

PD082630: GSTP1 (biochemical pActivity 5.85); GSTM2 (biochemical pActivity 7.52)
PD083044: GSTP1 (biochemical pActivity 6.0); GSTM2 (biochemical pActivity 7.7)
PD082861: GSTP1 (biochemical pActivity 6.16); GSTM2 (biochemical pActivity 8.15)
PD081747: GSTP1 (biochemical pActivity 6.22); GSTM2 (biochemical pActivity 8.3)
PD080881: GSTP1 (biochemical pActivity 6.3); GSTM2 (biochemical pActivity 8.0)
PD084091: GSTP1 (biochemical pActivity 6.3); GSTM2 (biochemical pActivity 8.22)
PD081059: GSTP1 (biochemical pActivity 6.52); GSTM2 (biochemical pActivity 8.3)
PD084856: GSTP1 (biochemical pActivity 6.7); GSTM2 (biochemical pActivity 8.52)
COMC: GSTP1 (cellular pActivity 4.7)
Green CMFDA: GSTP1 (cellular pActivity 7.29)
PD135283: GSTP1 (covalent)
PD224698: GSTP1 (covalent; biochemical pActivity 5.49)
PD224828: GSTP1 (covalent; biochemical pActivity 5.7)
PD224384: GSTP1 (covalent; biochemical pActivity 5.79)
PD224385: GSTP1 (covalent; biochemical pActivity 5.93)
PD224386: GSTP1 (covalent; biochemical pActivity 6.14)
PD224829: GSTP1 (covalent; biochemical pActivity 6.14)
PD224742: GSTP1 (covalent; biochemical pActivity 6.44)
EZATIOSTAT: GSTP1 (inhibitor, modulator; drug target)
PD193499: GSTP1 (inhibitor; covalent)
CANFOSFAMIDE: GSTP1 (modulator)
BAY 41-8543: GUCY1A1 (activator; biochemical pActivity 7.96); GUCY1B1 (activator; biochemical pActivity 7.96)
(Rac)-MGV354: GUCY1A1 (biochemical pActivity 9.3); GUCY1B1 (biochemical pActivity 9.3)
FRESPACIGUAT: GUCY1A1 (biochemical pActivity 9.82); GUCY1B1 (biochemical pActivity 9.82)
Zagociguat: GUCY1B1 (stimulator); GUCY1A1 (stimulator)
dolcanatide: GUCY2C (agonist)
PLECANATIDE: GUCY2C (agonist; drug target)
dolcanatide: GUCY2C (agonist; drug target)
PD242717: GUSB (biochemical pActivity 4.18); ALPL (biochemical pActivity 7.04; cellular pActivity 6.92)
PD217392: GUSB (biochemical pActivity 4.23)
PD218144: GUSB (biochemical pActivity 4.3); METAP1 (biochemical pActivity 4.38); METAP2 (cellular pActivity 4.38)
WAY-312769: GUSB (biochemical pActivity 4.31)
CU-151: GUSB (biochemical pActivity 4.31); GLO1 (biochemical pActivity 5.16); SLC40A1 (cellular pActivity 4.0)
D-Saccharic Acid 1,4-lactone (hydrate): GUSB (biochemical pActivity 4.32); UIDA (biochemical pActivity 4.51)
PD217357: GUSB (biochemical pActivity 4.36)
PD182291: GUSB (biochemical pActivity 4.5); NFKBIA (cellular pActivity 4.98); RELA (cellular pActivity 5.82)
WAY-298521: GUSB (biochemical pActivity 4.74)
WAY-313176: GUSB (biochemical pActivity 4.85)
PD242682: GUSB (biochemical pActivity 5.03)
kuwanon G: GUSB (biochemical pActivity 5.13); UIDA (biochemical pActivity 5.8)
